Organism: Homo sapiens
Source: Harmonizome dataset COMPARTMENTS Text-mining Protein Localization Evidence Scores
Set type: cellular component
Association: protein-cellular component associations from automated text-mining of biomedical literature
Measurement: association by text-mining

Genes (28):
TRIP11, COG3, GOLGA5, COG7, MAN2A1, KCNA6, BET1, GOLIM4, GOSR2, B4GALNT2, TPPP, MAN1B1, GOLPH3, KCNA1, NSF, RAB1B, MAP4, LAMP1, LMAN1, RAB1A, SEC61A1, MAP2, MAPT, CDKN1B, ATF6,
GAL, MBTPS1, P4HB

Gene list: cis-golgi network membrane
The lipid bilayer surrounding any of the compartments that make up the cis-Golgi network. (Gene Ontology, GO_0033106)
